Organism: Candida dubliniensis CD36
Source: Gene Ontology annotations
Aspect: biological process
Evidence codes: IEA electronic annotation

Genes annotated directly (3):
- CD36_54250 (transcription elongation factor): acts upstream of or within, IEA
- SPT5 (transcription elongation factor): acts upstream of or within, IEA
- SPT6 (chromatin-remodeling histone chaperone): acts upstream of or within, IEA

GO term: transcription elongation-coupled chromatin remodeling
A chromatin remodeling process that reestablishes the chromatin structure following the passage of RNA polymerase II during transcription elongation, thus preventing cryptic transcription initiation.
Identifier: GO:0140673
Synonyms: co-transcriptional chromatin reassembly; euchromatin maintenance during transcription elongation; maintenance of chromatin integrity during transcription elongation by RNAPII; maintenance of transcriptionally active chromatin during transcription elongation; transcription elongation coupled chromatin remodeling; transcriptional elongation-coupled chromatin remodeling
Parent terms: is a chromatin remodeling; part of transcription elongation by RNA polymerase II
